microRNA set: serine family amino acid metabolic process
Species: Homo sapiens
Database: miEAA, miRPathDB GO Biological process mature

microRNAs (1):
- hsa-miR-433-5p
